Organism: Candidozyma auris
Source: Gene Ontology annotations
Aspect: molecular function
Evidence codes: IEA electronic annotation

Genes annotated directly: enables, IEA (12):
B9J08_005061, B9J08_005022, B9J08_003628, B9J08_002011, B9J08_004263, B9J08_004666, B9J08_001741, B9J08_000127, B9J08_001740, B9J08_001281, B9J08_002089, B9J08_001365

GO term: FAD binding
Binding to the oxidized form, FAD, of flavin-adenine dinucleotide, the coenzyme or the prosthetic group of various flavoprotein oxidoreductase enzymes.
Identifier: GO:0071949
Synonyms: oxidized flavin adenine dinucleotide binding; oxidized flavine-adenine dinucleotide binding
Parent terms: is a flavin adenine dinucleotide binding
